Organism: Sus scrofa
Source: Gene Ontology annotations
Aspect: biological process
Evidence codes: IEA electronic annotation

Genes annotated directly (1):
- NPM1 (nucleophosmin 1): involved in, IEA

GO term: regulation of mRNA stability involved in cellular response to UV
Any regulation of mRNA stability that is involved in cellular response to UV.
Identifier: GO:1902629
Synonyms: regulation of mRNA stability involved in cellular response to ultraviolet light stimulus; regulation of mRNA stability involved in cellular response to ultraviolet radiation stimulus; regulation of mRNA stability involved in cellular response to UV light stimulus; regulation of mRNA stability involved in cellular response to UV radiation stimulus
Parent terms: is a regulation of mRNA stability; part of cellular response to UV
